Organism: Rattus norvegicus
Source: Rat Genome Database disease ontology annotations
Evidence codes: ISO sequence orthology

Genes annotated directly (1):
- Nrg1 (neuregulin 1): ISO from ClinVar PMID:28492532 | susceptibility, ISO PMID:15704228; ISO PMID:16526041

Disease: schizophrenia 6
A schizophrenia that has material basis in an autosomal dominant mutation of the SCZD6 gene on chromosome 8p21.
Identifier: DOID:0070082
Synonyms: NRG1-RELATED CONDITION; SCHIZOPHRENIA SUSCEPTIBILITY LOCUS, CHROMOSOME 8p-RELATED; SCZD6
Parent terms: is a autosomal dominant disease; is a schizophrenia
